# 18416598-TableS3

Organism: Homo sapiens
Source: Harmonizome dataset GeneSigDB Published Gene Signatures
Set type: PubMedID
Association: gene-PubMedID associations by PubMedID of publication reporting gene signature
Measurement: association by data aggregation

Genes (49):
SEL1L, ARHGAP25, ST6GAL1, RGS1, PDSS1, ASPM, GINS2, HLA-C, BUB1B, ABCB1, BCL3, CENPA, H2AX, MZT2A, BUB1, CKS2, SMARCA2, KLF2, ASF1B, CENPF, SLC2A3, SMC4, STAT3, GMNN, TPP1,
CDC20, TYMS, FCMR, HLA-E, TACC1, FEN1, CENPM, RRM1, FANCI, CTPS1, HMGB2, RNASEH2A, POLD3, ZWINT, RCC1, HLA-G, ITGAM, CD37, MKI67, HMMR, ZFP36, RAB29, RIGI, RPA3

Study: PMID:18416598
Link: http://genesigdb.org/genesigdb/signaturedetail.jsp?signatureId=18416598-TableS3
